Organism: Caenorhabditis elegans
Source: WormEnrichr library GO Biological Process AutoRIF Predicted zscore
Set type: genes predicted for the term from their co-expression with genes already linked to it

Genes (200):
aat-5, abts-3, acy-1, acy-2, aex-3, aexr-3, amt-3, arcp-1, atln-2, avr-14, bug-1, C03H5.6, C26D10.6, cab-1, cah-6, cal-4, camt-1, ccb-1, cdka-1, cest-19, cfi-1, cha-1, cho-1, ckr-2, cla-1,
clh-2, clip-1, cpna-5, daf-37, daf-5, dgk-1, dgk-3, dgk-5, DH11.5, dlk-1, dmsr-1, dmsr-8, dop-2, dop-5, dyc-1, dyn-1, eat-4, egl-10, egl-19, egl-2, egl-21, egl-8, exp-2, F10E7.9, F19C6.3,
F20A1.4, F21D12.3, F28E10.1, F32B5.7, F54E4.3, F54G2.1, flp-1, fmil-1, frm-3, frm-8, gar-1, gar-2, gar-3, gbb-1, gbb-2, gfrl-1, glb-24, glb-25, glc-3, glr-5, gpa-7, gpcp-1, H01G02.3, H10E21.5, H11E01.3,
hif-1, ida-1, ilcr-1, inx-1, jip-1, jnk-1, jph-1, K05F1.6, kcc-2, kcnl-1, kcnl-3, kin-1, kin-2, klp-4, kvs-3, lec-3, lev-10, lgc-39, lgc-46, lgc-56, lge-1, lim-9, lin-14, madd-4, marc-5,
max-1, mec-1, mfsd-6, mgl-2, mgl-3, mig-39, mpz-1, nca-2, ncx-4, nep-11, nep-21, nep-26, nhr-1, nhr-157, nlp-14, npr-2, npr-3, nrsn-1, nrx-1, nssp-70, olrn-1, pde-1, pde-4, pdfr-1, pghm-1,
pitp-1, plc-1, pll-1, prhg-1, ptl-1, ptp-3, qui-1, rab-3, rbf-1, rga-6, rgs-6, rhgf-1, rimb-1, rpy-1, sad-1, scd-2, seb-3, shl-1, sipa-1, slo-1, slo-2, snt-1, snt-4, sol-1, spv-1,
srsy-2, sul-2, syd-1, T12A7.2, T13H5.1, T28D6.4, T28D6.5, tag-180, tax-6, tbc-16, tbc-8, tmc-1, tom-1, tpa-1, trk-1, trp-2, twk-17, twk-2, tyra-3, ubc-17, unc-1, unc-10, unc-103, unc-104, unc-13,
unc-14, unc-18, unc-2, unc-25, unc-31, unc-36, unc-41, unc-43, unc-49, unc-58, unc-64, unc-7, unc-73, unc-77, unc-79, unc-80, unc-9, VM106R.1, W05H12.1, Y54G2A.26, Y64G10A.7, ZC581.9, zfh-2, ZK265.7, ZK721.3

Gene set: regulation of forward locomotion (GO:0043059)
